Organism: Danio rerio
Source: Alliance of Genome Resources curated wild-type expression
Aspect: zebrafish anatomy

Genes expressed here (22):
- gpm6ab (glycoprotein M6Ab): (Larval:Days 21-29, RNA in situ) PMID:16289898
- adra2a (adrenoceptor alpha 2A): (Adult, immunohistochemistry) PMID:18300261
- plp1b (proteolipid protein 1b): (Larval:Days 21-29, RNA in situ) PMID:16289898; (Adult, RNA in situ) PMID:16289898
- prr12a (proline rich 12a): (Adult, RNA in situ) PMID:38674426
- foxn4 (forkhead box N4): (Juvenile:Days 45-89, RNA in situ) PMID:15464224
- cyp19a1b (cytochrome P450 family 19 subfamily A member 1b): (Juvenile:Days 30-44, immunohistochemistry) PMID:17937394; (Adult, RNA in situ) PMID:15474538; 1 more
- celsr1b (cadherin EGF LAG seven-pass G-type receptor 1b): (Adult, RNA in situ) PMID:35213071
- abhd12 (abhydrolase domain containing 12, lysophospholipase): (Adult, RNA in situ) PMID:27890673
- park7 (parkinson protein 7): (Adult, RNA in situ) PMID:16942755
- prr12b (proline rich 12b): (Adult, RNA in situ) PMID:38674426
- mir219.1: (Adult, RNA in situ) PMID:17711588
- mpz (myelin protein zero): (Larval:Days 21-29, RNA in situ) PMID:16289898
- septin8b (septin 8b): (Adult, RNA in situ) PMID:28414113
- plp1a (proteolipid protein 1a): (Larval:Days 21-29, RNA in situ) PMID:16289898
- nrf1 (nuclear respiratory factor 1): (Hatching:Long-pec, RNA in situ) PMID:9778497
- opa3 (outer mitochondrial membrane lipid metabolism regulator OPA3): (Larval:Protruding-mouth, RNA in situ) PMID:20627962
- hepacama (hepatic and glial cell adhesion molecule a): (Adult, immunohistochemistry) PMID:31752924
- creb1a (cAMP responsive element binding protein 1a): (Adult, immunohistochemistry) PMID:17531969
- mlc1 (modulator of VRAC current 1): (Adult, immunohistochemistry) PMID:31752924
- igf2bp1 (insulin like growth factor 2 mRNA binding protein 1): (Larval:Protruding-mouth, RNA in situ) PMID:26325373
- wnt9a (wingless-type MMTV integration site family, member 9A): (Hatching:Pec-fin, RNA in situ) PMID:20566374
- cntn1a (contactin 1a): (Larval:Days 21-29, RNA in situ) PMID:17425960

Further genes annotated to more specific terms (9):
- alpl (alkaline phosphatase, biomineralization associated)
- cdh6 (cadherin 6)
- dao.2 (D-amino acid oxidase, tandem duplicate 2)
- fbrsl1 (fibrosin like 1)
- ghsra (growth hormone secretagogue receptor a)
- ghsrb (growth hormone secretagogue receptor b)
- id2a (inhibitor of DNA binding 2a)
- prl2 (prolactin 2)
- zbtb18 (zinc finger and BTB domain containing 18)

Structure: optic tract
Diencephalic white matter (tract) which is comprised of retinal ganglion cell axons after which they have passed through the optic chiasm.
Identifier: ZFA:0000252
Synonyms: optic tracts; tractus opticus
Parent terms: is a diencephalic white matter
Child terms with annotated genes: dorsomedial optic tract (7); ventrolateral optic tract (7)
